# HP_MIDDLE_AGE_ONSET

Organism: Homo sapiens
Source: MSigDB 2026.2.Hs, Human Phenotype Ontology

Middle age onset. A type of adult onset with onset of symptoms at the age of 40 to 60 years. [https://orcid.org/0000-0002-0736-9199]

Members (290):
COX18, TTN, BMPR2, FDPS, PLEKHG5, THAP11, FKTN, TAPBP, LGI1, RDH8, FBN1, DSC2, KLHL7, MYH6, RAX2, TENM4, SLC9A6, FBLN5, CFH, LAMA4, BAP1, PDK3, LAMB1, ABCC9, CLEC3B,
TBK1, RNF170, GNB4, SMPX, TTC19, CAPN3, IKZF1, ELOVL5, SMPD1, UBAP1L, ITPR3, PHKA1, MYPN, TRIM63, NF1, MARS1, FTL, APC, NPPA, CCDC88C, TBX18, MAK, CLN6, RRP12, BBS2,
CHMP2B, KCNK3, KIF1B, ATP2A2, KCNJ18, LRP12, HLA-DQB1, PFN1, APOE, PLD4, MOCOS, TGM6, FAT2, LIM2, RAF1, MLH1, TERT, NOTCH2NLC, PSEN2, SCN1B, MATR3, DAB1, FARS2, POLRMT, APOA1,
FLNC, SAMD7, MMACHC, NAF1, WFDC2, RELN, TTLL5, NAGLU, PDGFRB, DGUOK, POT1, PDYN, ZNF408, KCNJ2, LYZ, LITAF, CADM3, GJA5, RNASEH1, DSG2, AARS1, SLC37A4, THSD4, TRPM3, ATXN10,
G6PD, VAPB, EMD, EPCAM, ACTC1, UNC119, RIPOR2, BAG3, HKDC1, LRIF1, EIF2AK4, PDE8B, CTNNA1, MSH3, MME, ESPN, VCL, SCN2B, ATP2B2, KCNE2, CAV1, CMPK2, CTSA, CACNA1I, UBA1,
SCN3B, COQ4, SCO2, CLCN2, JAK2, KNG1, TNNI3, EPG5, TOR1A, DES, UQCRC1, CYLD, NOL3, COL4A1, POPDC1, LMNA, AP5Z1, AAGAB, TNNT2, RAB39B, GBE1, CASK, CHCHD2, APPL1, SDHA,
TMEM240, IFT140, RPA1, POLG, SNCA, DRD5, DYRK1B, SFTPA1, RAB32, SOX17, SAMD9L, NRAP, CYP7B1, BMP6, SCN5A, SNORD118, CHCHD10, KCND3, CRYAB, VCP, DNAJB4, TPM1, MAP1B, H6PD, CDH2,
PRDX1, SOCS1, ITPR1, THSD1, CLN3, KCNQ1, RPGR, KIF5A, DNMT1, NOTCH3, MICAL1, GATAD1, GANAB, MFSD8, MYORG, SMAD2, RAB3A, ELOVL4, SPTLC2, BRCA1, NEFL, VRK1, STT3A, SEC23B, PLN,
SPG11, PIGT, VPS16, HAVCR2, PSAP, ANO5, REEP1, CST3, ERBB4, AFG3L2, OPTN, TIA1, HGSNAT, RBM12, ABCD3, PKHD1, MAFA, MARS2, PKD2, ALPK3, HNRNPA1, TMEM216, NEK8, UMOD, UBQLN2,
RRM2B, HTRA1, LMX1B, AARS2, NRL, MAPT, ARHGEF15, NPTX1, MSH2, NT5C3A, APOA4, JPH3, MARCHF6, DNM1L, PYGM, TGFBI, HMGCR, PRNP, MIEF1, ITM2B, ATN1, WASHC5, MBD4, EIF4G1, CHRNA1,
VPS13C, NEK1, PRKN, PDGFB, ANO10, TNNC1, CORIN, TRPM7, APP, MPZ, RRM1, F8, ANXA11, SDHD, TSPOAP1, GYG1, GBF1, SMAD4, ATP6AP2, HSPB1, LOX, TK2, VEZF1, PSEN1, KCNA5,
CSF1R, VPS13A, NIT1, TBP, CNBP, NEXN, IMPG2, RP1L1, FHL1, USP48, OXGR1, CCNF, KCNC3, TUBA4A, HSPB8

Exact source: HP:0003596
